Organism: Homo sapiens
Source: miEAA, miRWalk GO mature

microRNAs (1):
hsa-miR-335-5p

microRNA set: GO0050851 antigen receptor mediated signaling pathway
